# tert-Butanol

Organism: Homo sapiens
Source: DSigDB
Evidence: text mining of abstracts

Genes named with it (2):
- AAA1 (aortic aneurysm, familial abdominal 1): PMID 22033093, 22036969, 22036983, 22033099, 22033089, 22036982
- PHETA1 (PH domain containing endocytic trafficking adaptor 1): PMID 21614503, 24929101, 20936129, 23306117, 23540923, 22383391
